# Schimke immuno-osseous dysplasia

Organism: Mus musculus
Source: Rat Genome Database disease ontology annotations
Evidence codes: IAGP association of genotype and phenotype; ISO sequence orthology

A spondyloepiphyseal dysplasia characterized by short stature with hyperpigmented macules, unusual facies, proteinuria with progressive renal failure, lymphopenia with recurrent infections, and cerebral ischaemia. It has material basis in mutations in the SMARCAL1 gene.

Genes annotated directly (1):
- Smarcal1 (SNF2 related chromatin remodeling ATPase like 1): IAGP from MouseDO; ISO from OMIM; ISO from ClinVar PMID:11799392; 2 more

Identifier: DOID:0060490
Synonyms: immunoosseous dysplasia Schimke type; Schimke immunoosseous dysplasia; Schimke syndrome; SIOD; SMARCAL1-RELATED DISORDER; spondyloepiphyseal dysplasia - nephrotic syndrome
Parent terms: is a autosomal recessive disease; is a spondyloepimetaphyseal dysplasia; is a nephrotic syndrome; is a arteriosclerosis; is a primary immunodeficiency disease; is a pulmonary embolism
